Organism: Danio rerio
Source: FishEnrichr library GO Biological Process GeneRIF Predicted zscore
Set type: genes predicted for the term from their co-expression with genes already linked to it

Genes (50):
slc12a10.2 mkxa egf fgfr3 camk1db agr2 pvalb7 bmp3 col10a1a sparc foxi3a pax9 id2a sdc2 col11a2 edn1 nkx3-2 nog2 pax1b LOC100149700 aicda mboat4 smad9 crabp2a shha
igfbp3 bmp2a ifitm5 scube1 col9a1b prp cyp19a1a shhb atp1a1a.2 fzd8a kiss2 wnt16 abcc6a fhl1b fgf23 slc4a1b tbxta enpp1 rasl11b ihhb ifng1r clcn2c pth4 entpd5a sema3d

Gene list: parathyroid gland development (GO:0060017)
